GOCC_AXON_CYTOPLASM
Mus musculus, MSigDB 2026.2.Mm, GO cellular component

axon cytoplasm

Exact source: GO:1904115

Members (72):
- Actr10 (ARP10 actin-related protein 10)
- Agbl4 (ATP/GTP binding protein-like 4)
- Agtpbp1 (ATP/GTP binding protein 1)
- Ank3 (ankyrin 3, epithelial)
- Ap3b1 (adaptor-related protein complex 3, beta 1 subunit)
- Ap3b2 (adaptor-related protein complex 3, beta 2 subunit)
- Ap3d1 (adaptor-related protein complex 3, delta 1 subunit)
- Ap3m1 (adaptor-related protein complex 3, mu 1 subunit)
- Ap3m2 (adaptor-related protein complex 3, mu 2 subunit)
- Ap3s1 (adaptor-related protein complex 3, sigma 1 subunit)
- Ap3s2 (adaptor-related protein complex 3, sigma 2 subunit)
- Arl8a (ADP-ribosylation factor-like 8A)
- Arl8b (ADP-ribosylation factor-like 8B)
- Armc10 (armadillo repeat containing 10)
- Armcx1 (armadillo repeat containing, X-linked 1)
- Armcx2 (armadillo repeat containing, X-linked 2)
- Armcx3 (armadillo repeat containing, X-linked 3)
- Armcx6 (armadillo repeat containing, X-linked 6)
- Bloc1s1 (biogenesis of lysosomal organelles complex-1, subunit 1)
- Bloc1s2 (biogenesis of lysosomal organelles complex-1, subunit 2)
- Bloc1s3 (biogenesis of lysosomal organelles complex-1, subunit 3)
- Bloc1s4 (biogenesis of lysosomal organelles complex-1, subunit 4, cappuccino)
- Bloc1s5 (biogenesis of lysosomal organelles complex-1, subunit 5, muted)
- Bloc1s6 (biogenesis of lysosomal organelles complex-1, subunit 6, pallidin)
- Bsn (bassoon)
- Caly (calcyon neuron-specific vesicular protein)
- Cttn (cortactin)
- Dlg2 (discs large MAGUK scaffold protein 2)
- Dst (dystonin)
- Dtnbp1 (dystrobrevin binding protein 1)
- Dync1h1 (dynein cytoplasmic 1 heavy chain 1)
- Dync1i1 (dynein cytoplasmic 1 intermediate chain 1)
- Dynll1 (dynein light chain LC8-type 1)
- Hap1 (huntingtin-associated protein 1)
- Hdac6 (histone deacetylase 6)
- Hif1a (hypoxia inducible factor 1, alpha subunit)
- Hsbp1 (heat shock factor binding protein 1)
- Hspb1 (heat shock protein family B (small) member 1)
- Kif1a (kinesin family member 1A)
- Kif1b (kinesin family member 1B)
- Kif1c (kinesin family member 1C)
- Kif21a (kinesin family member 21A)
- Kif2a (kinesin family member 2A)
- Kif3a (kinesin family member 3A)
- Kif5a (kinesin family member 5A)
- Kif5b (kinesin family member 5B)
- Kif5c (kinesin family member 5C)
- Kifc2 (kinesin family member C2)
- Madd (MAP-kinase activating death domain)
- Map1a (microtubule-associated protein 1 A)
- Map6 (microtubule-associated protein 6)
- Mapk8ip3 (mitogen-activated protein kinase 8 interacting protein 3)
- Mgarp (mitochondria localized glutamic acid rich protein)
- Ndel1 (nudE neurodevelopment protein 1 like 1)
- Nefh (neurofilament, heavy polypeptide)
- Nefl (neurofilament, light polypeptide)
- Neto1 (neuropilin (NRP) and tolloid (TLL)-like 1)
- Pafah1b1 (platelet-activating factor acetylhydrolase, isoform 1b, subunit 1)
- Rab21 (RAB21, member RAS oncogene family)
- Rab27b (RAB27B, member RAS oncogene family)
- Ranbp1 (RAN binding protein 1)
- Rangap1 (RAN GTPase activating protein 1)
- Snapin (SNAP-associated protein)
- Sod1 (superoxide dismutase 1, soluble)
- Spast (spastin)
- Spg7 (SPG7, paraplegin matrix AAA peptidase subunit)
- Sybu (syntabulin (syntaxin-interacting))
- Tmem108 (transmembrane protein 108)
- Trak1 (trafficking protein, kinesin binding 1)
- Trim46 (tripartite motif-containing 46)
- Uchl1 (ubiquitin carboxy-terminal hydrolase L1)
- Zc3h14 (zinc finger CCCH type containing 14)
